# Regulatory Chondrocyte 1, knee

Organism: Homo sapiens
Source: Human Reference Atlas ASCT+B tables
Organ: knee
References: https://doi.org/10.1136/ard-2022-223227

Gene markers (3):
ANGPTL4, CHI3L1, CHI3L2

Located in: Articular Cartilage of femur
